# PD218599

Organism: Homo sapiens
Source: Probes & Drugs

Targets (5):
- KDM4E (lysine demethylase 4E): biochemical pActivity 4.45
- ALDH1A1 (aldehyde dehydrogenase 1 family member A1): biochemical pActivity 4.65
- MCOLN3 (mucolipin TRP cation channel 3): cellular pActivity 5.94
- USP2 (ubiquitin specific peptidase 2): biochemical pActivity 4.7
- LMNA (lamin A/C): biochemical pActivity 4.45
